Organism: Mus musculus
Source: Gene Ontology annotations
Aspect: biological process
Evidence codes: IMP mutant phenotype

Genes annotated directly (2):
- Mesp1 (mesoderm posterior 1): involved in, IMP PMID:10393122
- Notch1 (notch 1): involved in, IMP PMID:20007915

Further genes annotated to more specific terms (4):
- Sirt6 (sirtuin 6)
- S1pr1 (sphingosine-1-phosphate receptor 1)
- Ahr (aryl-hydrocarbon receptor)
- Adprhl1 (ADP-ribosylhydrolase like 1)

GO term: growth involved in heart morphogenesis
Developmental growth that contributes to the shaping of the heart.
Identifier: GO:0003241
Parent terms: is a developmental growth involved in morphogenesis; part of heart morphogenesis; part of heart growth
Child terms with annotated genes: cardiac chamber ballooning (1); circumferential growth involved in left ventricle morphogenesis (1); cardiac muscle tissue growth involved in heart morphogenesis (2); post-embryonic cardiac muscle cell growth involved in heart morphogenesis (1)
